Organism: Homo sapiens
Source: DisGeNET, all sources
Class: Anatomical Abnormality

Score 0.3 or more (1):
HIC1

Score 0.1 to 0.3 (12):
- APC (APC regulator of Wnt signaling pathway)
- BRAF (B-Raf proto-oncogene, serine/threonine kinase)
- CTNNB1 (catenin beta 1)
- KRAS (KRas proto-oncogene, GTPase)
- SMAD4 (SMAD family member 4)
- MLH1 (mutL homolog 1)
- MT-CO2 (mitochondrially encoded cytochrome c oxidase II)
- MUTYH (mutY DNA glycosylase)
- PTGS2 (prostaglandin-endoperoxide synthase 2)
- STK11 (serine/threonine kinase 11)
- TP53 (tumor protein p53)
- MTCO2P12 (MT-CO2 pseudogene 12)

Score below 0.1, mostly text-mined (377):
MUC5AC, MUC2, EGFR, IL17A, MSH2, MGMT, PTEN, CALR, FAP, IGF1, IL6, IL13, MMP9, TRIM21, VEGFA, POSTN, IL22, IL21, ALOX15, BMPR1A, CDKN2A, CEACAM5, ESR1, IL1B, IL4,
IL10, MKI67, TNF, RNF43, MUC8, NAT2, BCL2, CD34, CD40, CEACAM3, CEACAM7, CYP19A1, DNMT3B, FMO3, G6PD, GNAS, HPGD, IL5, SCGB2A2, MRC1, MTHFR, MUC6, NOS2, ODC1, PAK1,
PALM, PDGFRA, PGR, PIK3CA, PLA2G1B, PPARG, MAPK3, PSG2, STAT3, TGFB1, TLR2, TWIST1, VDR, CYSLTR1, SEPTIN9, SIRT1, FOXP3, TLR9, ACKR3, MIB1, IL33, NAT1, ACVR2B, ACVRL1, ADH1C,
PARP1, ADRA1A, ADRA2B, JAG1, AGTR1, AHR, ALDH2, ARSA, ASIP, ASPA, AZGP1, CCND1, BCL6, CEACAM1, BRS3, C3, CALB2, CALD1, RUNX3, MS4A1, CD86, TNFRSF8, TNFSF8, CD68, CDH1,
CDK4, CDKN1A, CDKN2B, CDX1, CEBPA, CKB, COL11A1, CRP, CSF2, CTBP2, CCN2, CYP24A1, CYP27B1, DBP, DECR1, DEFA5, DIO2, SLC26A3, DTX1, E2F1, EDNRA, EGF, EIF4E, ELAVL1, ADGRE1,
ERBB2, ERBB3, EREG, ERV3-1, ESD, ESR2, F3, F11, FANCB, FGF2, FGFR4, FGL1, VEGFD, MTOR, GAST, GPR17, GPER1, GPR42, FFAR2, GPT, NR3C1, MSH6, GTF2H1, GUCY2C, HADHA,
HTT, HDAC1, HDAC2, HFE, HLA-DRA, HLA-G, HMGA1, HNF4A, HPS1, HRAS, HSD11B2, HSP90AA1, IFNG, IGFBP3, IGFBP7, CXCL8, ILK, INS, IRF5, JUN, KIT, KNG1, LCN2, LGALS1, LRPAP1,
SMAD9, MAT1A, MDM2, MET, MMP1, MMP2, MMP3, MSH3, MT1E, MT-CO1, MUC1, MYC, NAGLU, NDUFAB1, NFKB1, NME1, NRAS, OGG1, P2RX7, PAEP, SERPINE1, PRKN, PCNA, PIP, PLA2G2A,
PLXNA2, POU2F1, POU5F1, PPARD, PRB1, PRKAA1, PRKAA2, PRKAB1, TMPRSS15, TAS2R38, PTGDS, PTGER3, PTGER4, PTGIS, PTGS1, RAF1, RAG2, RELA, RNPEP, RPL29, SAA1, SAA2, SCN7A, CCL11, CCL17,
CCL24, SEMA3F, SFRP2, SFRP4, SHBG, SHH, SLC22A1, SLC22A3, SLC22A4, SLPI, SNAI1, SOD1, SOD3, SOX2, SOX9, SPP1, SRC, SSTR4, STAT6, SYT1, TAC1, TACR1, ZEB1, PRDX2, TFF1,
TFF2, TFF3, TGFBR1, TLR3, TLR4, TNFRSF1A, HSP90B2P, SCGB1A1, VCAM1, VEGFC, VIM, WNT2, WNT5A, XRCC1, YWHAZ, ZNF148, CXCR4, MFAP5, MIA, AXIN2, IFITM1, AP3B1, LGR5, PIAS1, SOCS1,
PDE5A, MBTPS1, TNFSF13, SOCS2, PROM1, ARHGEF7, SQSTM1, SELENBP1, LPAR2, DCLK1, AURKB, DLGAP2, GLP2R, ATG5, NR1H4, MSLN, MARCHF6, SEMA3A, PDPN, KHDRBS1, CXCR6, TNFSF13B, TRAF3IP2, PLK2, HPSE,
SPINK5, PRDM5, WIF1, ANXA10, FZD10, NT5C2, DICER1, NUP62, PANX1, GREM1, PYCARD, A1CF, HUNK, ERVW-1, F11R, ASCC1, DCTN4, TLR7, BPIFA1, ZMYND10, NBAS, KRT20, CCHCR1, TRPM7, TMEM132A,
ELP3, ADI1, MYDGF, TAOK1, EVA1C, AFAP1, CPAT1, ALX4, CRLF2, NOD2, GORASP1, IL25, WNK1, CDC73, TIPE2, ADAM33, FIP1L1, MAP1LC3B, ROPN1L, ADGRV1, IL17RC, IL17F, LRG1, COL26A1, MUC17,
TICAM1, PLB1, PPM1L, ASPM, VSIG1, IL31, MIR137, MIR145, MIR150, MIR155, MIR182, MIR30A, MIR31, MIR34A, MIR135B, MIR497, POU5F1P3, POU5F1P4, MIR663A, MUC5B, HPP1, MIA-RAB4B, ERVK-20, ERVK-18, ERVK-32,
H3P10, H3P40

Disease: polyps
UMLS: C0032584
